Signature: Leukemia_Falt05_50genes_UpRegulatedVH3
Species: Homo sapiens
Database: GeneSigDB
Description: Table S1b. Genes up-regulated in VH3-21+ B-CLL
Tissue: Leukemia
Study organism: Human
Platform: affy_HG-U95Av2
Source paper: PMID 15817677, TableS1b1

Genes (46):
- ACTN4 (actinin alpha 4)
- ARHGEF1 (Rho guanine nucleotide exchange factor 1)
- ATOSB (atos homolog B)
- BCR (BCR activator of RhoGEF and GTPase)
- BCRP6 (BCR pseudogene 6)
- CALR (calreticulin)
- CDK16 (cyclin dependent kinase 16)
- CLUH (CLUH binding protein of NUMT mRNA)
- CNOT3 (CCR4-NOT transcription complex subunit 3)
- DVL1 (dishevelled segment polarity protein 1)
- E2F4 (E2F transcription factor 4)
- EGFL8 (EGF like domain multiple 8)
- EIF4G1 (eukaryotic translation initiation factor 4 gamma 1)
- GNA12 (G protein subunit alpha 12)
- HMGA1 (high mobility group AT-hook 1)
- IGHV3-23 (immunoglobulin heavy variable 3-23)
- IGHV3-7 (immunoglobulin heavy variable 3-7)
- KCNAB2 (potassium voltage-gated channel subfamily A regulatory beta subunit 2)
- KDM5C (lysine demethylase 5C)
- MLH1 (mutL homolog 1)
- MYO9B (myosin IXB)
- PKMYT1 (protein kinase, membrane associated tyrosine/threonine 1)
- POR (cytochrome p450 oxidoreductase)
- PPP5C (protein phosphatase 5 catalytic subunit)
- PRKCSH (PRKCSH beta subunit of glucosidase II)
- PRRC2A (proline rich coiled-coil 2A)
- PTPN1 (protein tyrosine phosphatase non-receptor type 1)
- PTPN7 (protein tyrosine phosphatase non-receptor type 7)
- SAFB (scaffold attachment factor B)
- SASH3 (SAM and SH3 domain containing 3)
- SBNO2 (strawberry notch homolog 2)
- SLC25A42 (solute carrier family 25 member 42)
- SLC7A6 (solute carrier family 7 member 6)
- SMARCD1 (SWI/SNF related BAF chromatin remodeling complex subunit D1)
- SMG5 (SMG5 nonsense mediated mRNA decay factor)
- SRC (SRC proto-oncogene, non-receptor tyrosine kinase)
- STXBP2 (syntaxin binding protein 2)
- TK1 (thymidine kinase 1)
- TOMM40 (translocase of outer mitochondrial membrane 40)
- TOP3BP1 (DNA topoisomerase III beta pseudogene 1)
- TYMS (thymidylate synthetase)
- UBTF (upstream binding transcription factor)
- VCP (valosin containing protein)
- VDAC1 (voltage dependent anion channel 1)
- YKT6 (YKT6 vesicular SNARE protein)
- ZBTB48 (zinc finger and BTB domain containing 48)
